Compound: PD038441
Species: Homo sapiens
Database: Probes & Drugs

Targets (6):
- CA12 (carbonic anhydrase 12): biochemical pActivity 7.55
- CA1 (carbonic anhydrase 1): biochemical pActivity 5.38
- CA7 (carbonic anhydrase 7): biochemical pActivity 8.03
- CA14 (carbonic anhydrase 14): biochemical pActivity 6.18
- CA9 (carbonic anhydrase 9): biochemical pActivity 6.55
- CA2 (carbonic anhydrase 2): biochemical pActivity 9.05
